positive regulation of gastrulation
Mus musculus, Gene Ontology annotations

Any process that activates or increases the frequency, rate or extent of gastrulation.

Identifier: GO:2000543
Parent terms: is a regulation of gastrulation; is a positive regulation of embryonic development
Regulates: positively regulates gastrulation
Aspect: biological process
Evidence codes: IEA electronic annotation; IMP mutant phenotype; ISO sequence orthology; ISS sequence or structural similarity

Genes annotated directly (8):
- Lhx1 (LIM homeobox protein 1): involved in, IMP PMID:11291865
- Rack1 (receptor for activated C kinase 1): involved in, ISS
- Foxa2 (forkhead box A2): involved in, IMP PMID:11291865
- Osr2 (odd-skipped related 2): involved in, IMP PMID:21281489
- Tenm4 (teneurin transmembrane protein 4): involved in, IMP PMID:15489520
- Otx2 (orthodenticle homeobox 2): involved in, IMP PMID:11291865
- Osr1 (odd-skipped related transcription factor 1): involved in, ISS; IEA; ISO
- Scx (scleraxis scleraxis bHLH transcription factor): involved in, IMP PMID:10477299
